Gene group: Channels and pores (TMCAP)
Species: Drosophila melanogaster
Database: FlyBase gene groups
Identifier: FBgg0001933
Parent terms: subgroup of Transmembrane transporters (TMT)
Child terms with annotated genes: Innexins (INX) (8); Ion channels (IC) (392); Water channel proteins (WCP) (8); Mitochondrial porins (VDAC) (4)

Innexins (INX) (8):
- Inx5 (Innexin 5)
- Inx2 (Innexin 2)
- zpg (zero population growth)
- Inx6 (Innexin 6)
- shakB (shaking B)
- Inx3 (Innexin 3)
- Inx7 (Innexin 7)
- ogre (optic ganglion reduced)

Ion channels (IC) (392):
Ir67c, ppk8, Ir94e, Itpr, Or42b, fwe, Gr43a, Sh, Ir25a, ppk19, Ir10a, ppk25, wtrw, Gr85a, ClC-a, Or49b, Task6, CG32263, Nmdar1, clumsy, ppk12, stj, Or94a, Teh4, na,
Recs1, ppk18, Gr36b, Pzl, Task7, Ir11a, Axs, Ir48b, Ir7d, GluRIA, Gr61a, Gr98b, Or71a, Gr32a, CG17140, Ir92a, Ir75b, Gr39a, Or10a, HisCl1, slo, Or45a, Or85e, Ir60b, CG3638,
Or85b, Stim, Gr2a, Or98b, Or33b, uex, Ir62a, Shal, CG14778, Ir56a, Rdl, Gr98a, Teh1, CG42685, pHCl-2, Ir76a, Lfg, GluRIIA, CG31693, TrpA1, Grl36b, Or47a, Or63a, Or85c, Or7a,
Gr47a, KaiR1D, BI-1, Or88a, Gr64e, ppk10, Teh3, Or59b, ppk17, Nmda1, Best1, Or85a, Ca-alpha1T, Ir60a, Ir100a, Gr68a, Ir67b, wwk, Ork1, ppk6, Ir93a, Ir52a, Ca-beta, Gr22b, CG4239,
porin, Or42a, Shab, CngA, nAChRalpha6, MICU1, Gr77a, Or65a, Pkd2, Gr66a, Gr36c, Ir41a, KCNQ, NaCP60E, Gr33a, unc79, para, CG11155, Ir94h, Ir94d, Mid1, Ca-alpha1D, Or83a, Gr10b, ppk30,
Tmc, CngB, Ir75c, Gr21a, EMRE, GrlHz, Or30a, cac, Best2, Gr22d, trp, OtopLc, Ir75a, Or2a, alka, brv2, Or45b, SecCl, CG42340, CG6878, Ir85a, ppk7, Ir8a, Ir7b, Ir52d,
Or22c, CG33061, Best4, nAChRalpha2, Gr59a, Gr36a, ppk26, Ca-Ma2d, CG1662, CG6938, Gr39b, Or67a, Ir56d, Gr47b, Ir94a, CG42594, ppk16, GluRIIC, Or92a, Or22b, CG42260, hoe2, Shawl, iav, tipE,
Ir52b, ppk14, MICU3, ort, nAChRbeta1, Ir94g, Gr9a, CG17139, ppk5, Ir76b, ppk29, Ir47a, ppk24, Ir56b, nAChRbeta2, Or19b, nAChRalpha7, Gr10a, pyx, Ir7c, Ir21a, Teh2, Ir56c, Gr58a, Trpm,
ppk23, NtR, subdued, Grl62c, CG12355, Ir84a, GluClalpha, Ir7a, Gr5a, Or67c, Gr93c, Or23a, nAChRalpha3, Gr59c, CG13801, Or65b, Gr92a, sand, Gr28a, GluRIB, CG6927, Or94b, Tmem63, Ir64a, RyR,
Or35a, Best3, Trpml, CG42638, Gr98c, Or65c, Gr93a, nAChRalpha4, Gr59d, Or85d, Or67d, Or98a, Or24a, Ir48c, Shaw, Ir20a, Or33c, Ir7f, nAChRalpha5, Ir52c, Irk3, CG10470, plh, Or83c, Ir68a,
pHCl-1, eag, trpl, CG30379, CG43155, Or69a, hoe1, Or59c, Or49a, Or9a, ppk3, Gr58c, galene, rpk, Gr64b, Irk2, Or59a, Orco, GluRIIB, ppk27, Grl36a, Trpgamma, CG14777, ppk28, GluRIIE,
tty, ppk9, Mics1, Gr8a, Or47b, Or13a, ppk15, Or82a, Clic, MCU, nAChRalpha1, Gr64d, Gr89a, Ir67a, Elk, Grik, CG1688, ppk, GPHR, Grl40a, Porin2, Ir31a, Gr97a, Hk, Or85f,
ppk21, Gr93b, Gr63a, Nach, ppk11, Gr22f, Ir94c, CG11262, OtopLb, nompC, Ir40a, ppk31, CG4704, CG34396, Or74a, CG16868, Or56a, Grl65a, Ir7e, Ir87a, Ir94f, nAChRbeta3, CG5906, Lcch3, Gr64a,
Ir60e, SK, Irk1, CG32262, Or46a, Ir68b, Ir54a, Ir60d, Grl62a, Mpv17, Or19a, Gr22a, Ir94b, Nmdar2, Ekar, Ir51b, Or1a, Gr22e, Piezo, Orai, Gr22c, Ir75d, Gr94a, CG10353, SLO2,
CG30048, Gr93d, Or43a, brv3, CG10864, stol, CG7970, Or67b, PRY, sei, GluRIID, Gr59f, Gr28b, ppk13, OtopLa, Or43b, CG8916, Gr64f, CG2076, pain, Gr64c, Gr59e, Grl62b, Or33a, phtf,
nan, Grl43a, brv1, Gr98d, ppk20, Ih, Or22a, Gr58b, Gr57a, Gr59b, Gr23a, ppk22, Grl58a, Grd, unc80, Cngl, Ir7g

Water channel proteins (WCP) (8):
AQP, bib, Drip, Eglp1, Eglp2, Eglp3, Eglp4, Prip

Mitochondrial porins (VDAC) (4):
Porin2, porin, CG17140, CG17139
